MP:0003178 left pulmonary isomerism
Mus musculus, Enrichr library MGI Mammalian Phenotype 2017

Set type: genes associated with a phenotype

Genes (19):
- Ap1b1 (adaptor protein complex AP-1, beta 1 subunit)
- Atmin (ATM interactor)
- Ccdc40 (coiled-coil domain containing 40)
- Dand5 (DAN domain family member 5, BMP antagonist)
- Dnah11 (dynein, axonemal, heavy chain 11)
- Dnah5 (dynein, axonemal, heavy chain 5)
- Drc1 (dynein regulatory complex subunit 1)
- Dynll1 (dynein light chain LC8-type 1)
- Ift140 (intraflagellar transport 140)
- Invs (inversin)
- Lama5 (laminin, alpha 5)
- Lefty1 (left right determination factor 1)
- Mgrn1 (mahogunin, ring finger 1)
- Mks1 (MKS transition zone complex subunit 1)
- Mns1 (meiosis-specific nuclear structural protein 1)
- Pcsk6 (proprotein convertase subtilisin/kexin type 6)
- Pkd2 (polycystin 2, transient receptor potential cation channel)
- Rpgrip1l (Rpgrip1-like)
- Zic3 (zinc finger protein of the cerebellum 3)
